Organism: Homo sapiens
Source: GTRD 20.06 (part 2 of 6)
Method: at least one ChIP-seq meta-cluster of the factor in the promoter, -1000 to +100 bp from the transcription start site

Bound genes, continued:
LOC105377155, ATF3, OXTR, LINC00385, TOP1, FAM181A-AS1, GALNT14, ZNF507, HOXA1, SELENOV, DHX32, NONO, Z95114.4, TRMT61B, LCAT, ENSG00000253120, ZNF443, IL17RD, NAPB, ELMO3, MRPL27, HOMEZ, PRKCQ, SRP54, PCDHAC1,
TSSK2, MIR4482, CHIC2, FASN, EGFL7, THEMIS2, ZFAND2A-DT, CCM2, AC005387.2, ENSG00000261487, KIF4B, ENSG00000227245, CAPN3, ZNF527, RPL34P27, TMTC4, SMIM29, DCLRE1C, LYPLA1, GABRG3, MPZL1, H2AC12, ABI2, RLF, ING1,
CDC20P1, ZSCAN31, ENSG00000273167, HTATIP2, ZBTB4, TBP, ENSG00000227492, SLC9A1, ACTN3, EIF4E1B, ADAM17, AF129408.1, KCNK12, DPY19L2P1, MPIG6B, MED22, SIN3B, SHH, ENSG00000268729, TMEM74B, CLEC1A, CBL, FBXO7, ZNF362, SNORA18,
ARVCF, ZBTB12, CDH2, AC092941.2, KLHL2, C11orf58, P3H1, PLCB4, NRM, REPS1, ENSG00000224032, MTPAP, ENSG00000182057, BAZ1A, RSPH14, SDHAF3, KCNIP1, KRTCAP3, PPFIA1, STAMBPL1, ENSG00000279930, CMTM3, TPPP, REPIN1, ENSG00000105889,
TRMT11, C21orf91, INPP5B, IL10RB, LRRC75A, ENSG00000260892, ENSG00000255734, SOAT1, OSBPL11, NBPF12, SLC35D4, SKIC2, NAA40, FBLN5, STK35, TMEM183A, BLACE, TMEM185A, FREY1, MIR6760, PPP1R8, RBMS1, LRRC40, MOCS3, HPN,
MISFA, ZFP37, AC051619.8, STXBP3, LINC02611, AC091212.1, C3, RNU6ATAC18P, RAB2B, CYP4V2, ENSG00000260338, AL137798.1, SLC38A2, SACM1L, LCMT1-AS1, C1QTNF6, SERPINI1, WDR97, GEMIN2, SMPD1, FAM133A, DNAJC10, SHARPIN, PRAF2, CFAP58-DT,
CDCA2, AL049597.2, PFN4, AP006623.1, ENSG00000234571, PRKCE, ENSG00000225530, NBPF3, AL512604.3, ENSG00000235333, UQCR11, PLK5, SPOUT1, RELA, NOCT, SRC, LINC02590, ADGRA3, SRGAP3, MED4, ZNF875, TIMM17A, P3R3URF-PIK3R3, PCDH1, LOC100130612,
GEMIN6, RNF216, ENSG00000277764, PPAN, AC137590.2, VPS13B, SLC7A6, PTGR2, RHOBTB2-AS1, TFAP2A, TEKT2, SNAP23, TFPI2, ENSG00000232230, ENSG00000228903, ADGB-DT, DHODH, ABHD11, AC009159.1, COX14, SNORA14B, PAK4, HPS5, NIPSNAP2, KLC2,
PTK2, NARF-AS2, GOSR1, QRFP, SKIDA1, LYPLA2, USP2, DGKI, FHOD3, AMMECR1, TMEM187, MTERF1, ENSG00000236440, TRIM8, ENKD1, AC012676.1, ELOVL6, MIR4519, DAP, POLR2J3-UPK3BL2, ENSG00000233723, MTIF2, ELOC, TCIRG1, TRIP11,
SIRT7, GID8, APBB3, MIR600HG, AURKAIP1, LRP3, CC2D1B, GTF3C2, AL031674.1, ZNF584, ENSG00000237980, KCNF1, CBLL1-AS1, MMS22L, ENSG00000245910, HSCB, PIGB, COMMD1, DENND5A, SLC4A8, MT1F, ZFAND5, WDR11-DT, MYCBP2-AS1, KLHL28,
MAU2, ENSG00000249098, SFRP5, THAP9-AS1, TMBIM6, ENSG00000227195, ENSG00000270993, DDX18, MPG, B3GALT9, SNRPA, VAMP7, UBTD1, KDM3A, ULK1, GRAMD2A, RSF1, MIR6885, LOC124907890, PRKCA, DCTD, ENSG00000276116, NAA60, BST1, PPA2,
ENSG00000239569, BAZ2A, ENSG00000267280, PEX11B, AC008764.6, B4GALNT2, DNAJC7, TET1, NOP14, ENSG00000257155, LOC124903629, PATL1, PCNT, ARHGEF3, CCDC170, NME3, UXT-AS1, USP19, LONRF3, ST14, PLEKHM1P1, AL034548.1, PNRC2, PKD1P6, ZNF121,
SAT2, ENSG00000279546, DYNC1H1, OTOG, CNPPD1, USP39, ENSG00000280242, LINC00494, FDX1, TM2D2, NTPCR, DRG2, SLC4A3, GLIS2, EGR2, CENPF, COA6, CLDN14, CCNO, ACO2, ENSG00000283229, NUDT3, CEP41, STXBP5-AS1, MBD3L1,
TLK1, MYO1C, AC007283.1, BDNF-AS, FAM78A, WT1, DDX3X, EHD4, ENSG00000269755, SLC23A2, RILPL1, ENSG00000228350, LINC01273, DOCK9, VPS52, DNMT3A, EVA1A, NKX2-5, ENSG00000261439, EIF3I, ENSG00000273571, DDX11L2, ADAMTS16-DT, RSPH3, ENSG00000213409,
RCE1, ENSG00000280194, ZNRF3, PPP4R2, SLC38A9, ENSG00000279827, NGLY1, TAF11, NOL4L-AS1, AHSA2P, ENSG00000228274, SPAG1, AC008667.3, H2AC6, ERMAP, DUSP1, CYSRT1, DNAH8, FLNA, SF3B2, PTPN18, LAT, PTGER4, POC1A, SC5D,
SF3A1, ENSG00000234927, ENSG00000233058, ANAPC2, TRAV38-2DV8, RIC8B, SLC19A2, EBI3, PIP4K2B, AC016700.3, SUPT5H, NOM1, MREG, PNRC1, ENSG00000259409, MRPL9, RNF214, ACBD5, BTBD9, ENSG00000229106, NOL11, IL34, ENSG00000231856, ENSG00000141858, LOC105370921,
ENSG00000231345, RPS21-DT, NCAPG, WDR7, MIR148A, SCYL2, ENSG00000227054, FKBP4P6, FAM86FP, LPP-AS2, ULK4, ENSG00000198211, SAMD4B, TAPBPL, KCNH1, ALDH2, SLC49A4, TBL1X, AP001062.3, RALB, TMEM167B-DT, VPS28, EPHA5, LINC01210, ENSG00000230157,
ENSG00000236617, THAP2, NBPF11, TAS1R3, ZNF33B, ENSG00000244153, RPS25, SSX2IP, ENSG00000229582, FAM167A, ATF4, NADK, ZNF260, NUDT9, LIF-AS1, CFAP77, SHF, SBF1, ENSG00000267986, AC027031.2, RPS27A, RNA5SP416, DELE1, AC024575.1, LOC284788,
WASL-DT, TIMM44, NCK1-DT, GNB1L, CDK5R2, FADS1, ATP5F1E, FAN1, SEPTIN5, NEURL4, ZNF747, QSER1, LINC03009, SENP8, B4GAT1-DT, POU2AF1, ENSG00000260778, FBXO9, ITGA7, ENSG00000280311, OGFOD2, HBQ1, SLC22A4, FBXO38, CERS6,
ENSG00000214826, NEU4, GJC1, UNC5D, PAICS, ENSG00000230558, LOC102723566, H2BC3, LAMB4, SERPINF2, ATP5MC2, SNAI3-AS1, KCNJ2, ENSG00000269388, MALAT1, NTN4, MSANTD2-AS1, TTLL6, FARSA, ZFHX4, PIERCE1, EGR1, SND1, RNF145, SPMIP4,
MAPK14, WSCD2, PRPF39, KLHDC8B, SYNJ2, CHD6, WDR38, ATP6V0B, ENSG00000231980, RNF7, PCLO, UNKL, ENSG00000205622, TGM1, TUT7, ENSG00000228175, PHF6, NAA38, KCNB1, PLEKHG4, IFT140, RTL8B, GLS, ENSG00000263126, ECT2,
MFSD6, VAMP5, PMEL, PRSS16, CCDC28A-AS1, PTGDS, KCTD21-AS1, MIR1258, ICE2, RNF216P1, AC026691.1, ENSG00000246448, MIR6821, ANKRD65, BGLAP, HLTF, AC092468.1, MAEA, SNORD34, AL031600.3, FBXL17, ENSG00000255136, ENSG00000242242, SAV1, ZDHHC23,
ZNF577, ARL3, NCBP3, CCDC121, NKAPL, TMEM8B, ABHD1, SHC4, TAF6L, ATP9B, TFAP2C, AC104662.2, ENSG00000183929, DST, SAMM50, MIR4537, PTCH2, ENSG00000279650, NR2C2AP, MXD4, ENSG00000232022, CDYL, ENSG00000254966, LRFN2, GLI2,
DGKA, EPB41L5, H2BC17, ENSG00000263096, HELZ, MANSC1, AC013731.1, SIRAL2, UBL7-DT, PKD1P3, SLC27A5, TBR1, ENTR1, PTPRN, AKAP9, SLC9B1, MTREX, MAP3K12, ALDH6A1, ENSG00000218418, DMTN, PARN, PRKAR2A-AS1, STT3B, STOML1,
SKIC3, ZCCHC9, CPSF6, REXO1, LINC02028, TMX2, SMAD2, SRCAP, KIF1B, GPT2, AC245140.2, GCKR, TENT5A, RN7SL698P, LOC105371062, IDH2, KCNJ10, RCC2-AS1, ZBTB8A, ENSG00000231294, MAPT-IT1, POP4, SACK1A, MRPL11, ARHGEF4-AS1,
OXNAD1, HEXIM2, LARP4, WWTR1-AS1, CABLES1, ENSG00000184414, ASTE1, GEMIN7, TCOF1, SLFN5, AL117335.1, AL133304.3, ASPHD2, PSMC2, CRLS1, EXOC3, IGFL4, AC016586.1, RN7SKP298, RAB40B, EHMT2, ALPP, LOC107985122, NSUN6, PRKAB1,
ZNF839, C14orf93, LOC100996660, POLR2M, HSPA9, WDR83OS, ISG15, EP300, DNAH10, SKIL, ABI1, LONP2, ENSG00000226954, PSMA1, BX322557.1, AKT1S1, SPINT1, TTLL4, PRSS53, ENSG00000276105, ENSG00000268643, TRAPPC5, SLC1A2-AS2, CPNE2, TM9SF2,
DNAJC18, AC145285.3, ENSG00000272869, CRACD, SLC25A15, ZNF516-DT, MXI1, PRDM5, ADRA1A, SH3TC2, SQOR, WDR20, SPOCD1, ZNF524, TMEM231, MIR548O, AL121906.2, AL021707.5, ENSG00000229167, NMBR, CBX3P2, RNASE11, ENSG00000259347, METAP1, ZNF280B,
CLK3, ANKRD10, CCDC43, CLBA1, RAD51D, PSMD13, SPIRE1, PPP2R3C, C12orf57, PFKP, MIER2, PKN3, LRRC3, ENSG00000255585, BIRC2, PPP1R35-AS1, AUP1, PSMD1, LAG3, ENSG00000283143, NTSR2, ACTR8, NSA2, ENPP3, CD59,
AC093904.1, TMED3, LOC101928525, BLNK, MTHFD2, ATOSB, HHEX, CMC2, PCGF3-AS1, BCL10, RMND5B, INTS12, TIGD6, BTG1, ENSG00000223768, IQCK, MYCBP, AL121992.2, OTOS, MTUS2, BCL2L13, PRMT2IP, JAKMIP3, IFT70A, KLHL29,
TIPIN, POMK, EML6, SLC25A45, GABRD, ENSG00000264373, ZMAT1, STK40, ENSG00000263585, MOSPD2, C1RL, DBIL5P, FAM219A, RNF112, ENSG00000148362, DDX11L17, SOCS2-AS1, APEX1, SALL4, ENSG00000279044, MIR6792, C14orf119, ZNF232-AS1, TNKS, COX6B1,
ENSG00000258469, AC133552.5, UNKL-AS1, GRIN3B, GATAD2A, SEPTIN2, BRAF, ENSG00000261226, IWS1, FGF18, ENSG00000233529, ZHX2, ARAP2, CYP46A1, PRELID2, ST7-AS1, ENSG00000227953, TIMM8A, TPI1P2, FLJ38576, SCN9A, LPIN3, RPL34-DT, HAAO, TMED7,
BET1L, AC068580.1, ODAD1, TOX4, EPB41L3, LOC102723971, ORC3, TMEM82, MTDHP5, AC138466.3, CXXC1, HPS4, SARNP, CHORDC1, ENSG00000276494, ATP6V0E1, CA7, RPL38, SCLY, HOXC6, ENSG00000218980, C17orf107, AC005329.2, BIN3, NECAB3,
STIMATE-MUSTN1, MYMK, STPG4, RASSF3, SATB2-AS1, NSMCE2, CHST6, ENSG00000249661, TMEM134, IFNAR2, SGPP1, ENSG00000274915, ZNF488, ZNF556, MIR5588, CKAP2L, YIPF2, ENSG00000254727, RAX2, AC133919.2, GLIPR1L1, JMJD8, ENSG00000234928, LOC107984948, TPD52L1,
PLXNB2, CAB39, DARS2, MCM3AP-AS1, RORA, KIF18A, TEX14BP, ENSG00000257674, CPVL, NXPH3, ENTPD3, RNF103, WDR45B, ATP6V1F, DYNC2I2, TESMIN, LOC101927793, CCP110, PDGFB, SEMA6B, IRF3, CDH26, ENSG00000278986, USP11, MTHFR,
FAM3C, ARHGAP20, SNX18, DCAF12, TAGAP-AS1, CEBPA-DT, GIPR, SCARF1, POLL, BOC, ADSS2, MAP3K9-DT, TDP2, ABI3, WDR59, ARHGAP32, AC005544.1, HFM1, HYLS1, LOC124904411, CASD1, TAFA4, LINC00863, PPEF1, AL136309.4,
AL391262.1, ZSWIM4, MKNK1, RAB11A, DNAJC19, ENSG00000228293, TNFRSF25, AL161669.3, CHD8, RAB5C, SLC16A2, FAM86JP, EFNA2, RPAP1, NUP58, ZNF528-AS1, ENSG00000255642, PLPP4, SOS2, SPRTN, PKD1, C6orf58, KDM7A, SLC36A4, ENSG00000272853,
PNPLA3, ZNF385A, PSMB5, SRF, LOC400622, TEAD1, NAA50, ENSG00000176700, HOXA13, TPTE, STAG3L5P, ENSG00000235522, ZNF688, SEMA4D, TSPEAR-AS1, SRI, PDF, E2F5, Z98752.4, G3BP2, RSRC2, MAMDC4, ADAMTSL4, PA2G4, IQANK1,
TRIO, C1QTNF1-AS1, SLC39A3, NDUFAF7, ENSG00000232098, WDR81, AC027601.4, RAB27A, GLYCTK, RPL36AP35, TRAPPC4, RN7SL359P, CLDN12, UQCC2, CREB3L4, RAB3IP-DT, GHR, ENSG00000261614, INTS3, MT-CO2, GNPTAB, KLHL35, TRAK2, SLC35B4, SLC4A1AP,
AC078909.1, AL445237.1, ENSG00000261130, ZEB1-AS1, ENSG00000283396, CBLN2, DOK1, AC126696.1, TMEM248, RN7SL555P, TMEM184C, TBCEL, LRRC47, PIM3, HMOX1, CHD7, ERLN, PHACTR3, CHRND, RANBP1, GAA, SLAIN2, LOC100421165, PNMA2, PLCD1,
ENSG00000228685, CDH3-AS1, MIR3187, SLC25A5, ENSG00000280163, SUCLA2-AS1, NANOS1, U2AF2, FAM161B, UEVLD, SERINC3, MAK16, ENSG00000283182, POPDC1, LINC02863, CCDC184, APMAP, INTS1, LINC00846, EDIL3-DT, RAI1-AS1, BTK, NUSAP1, ZNF526, KBTBD7,
SNHG19, AC005586.2, NUP50, CXCL16, NFE2, ID2-AS1, RNFT1, SNX7, LINC00244, GTPBP6, RPL23AP5, AC011495.3, LTA4H, CBX7, LRP2, NDUFV2-AS1, ATP5MF-PTCD1, ABCD4, DHX9, RHOA, WDR47, CHMP3, RPL19, LOC100129422, SAMD3,
RARA-AS1, AL022323.2, KCNC4-DT, GART, JADE1, MRPS31, FOXF2, ARL4D, HNRNPK, SCAND3-AS1, PCSK5, ENSG00000268784, SMIM47, GGCTP1, PHF19, REXO4, LINC02851, DEDD, CSKMT, CSGALNACT1, EXOSC2, RAB11FIP3, AARS2, GABPB1, SLC7A10,
CLDN10, ENSG00000237004, ENSG00000271002, HP1BP3, DDR1, LINC02983, SEC31B, ENSG00000169084, FBXO36, TMEM14B-DT, STARD4, PSMD14-DT, PLAU, KIF3B, ABCF3, DPYSL3, BARX2, LBH, ORAI1, SNX30, SNHG20, ZNF660, ACAD8, TRAF6, ITFG2,
FGGY, ENSG00000255054, MRPS12, DYRK1B, CD109, TMEM175, ENSG00000239911, AC004771.3, ZSWIM7, LRP12, KRABD2, EVC, ABCC3, EEA1, SNN, FILIP1L, IFT80, ENSG00000258082, RPL14, INTS4, ZMYM6, VSIG2, N4BP2L2, RCC2, ENSG00000257954,
GRIN1, MTR, ENSG00000278954, PPARD, TMEM60, NECTIN2, RPL28, SHISA9, ENSG00000265028, ADORA1, SPNS1, TMEM200A, IFFO1, ATP6V1H, UCK2, VPS18, SH3PXD2A, ABHD17A, FOSL2, PDE4C, MROH5, MZF1, RIPOR1, SUPT4H1, HLA-F,
CDKN1C, ZNF670-ZNF695, HMGCLL1, ST7-OT4, AL365330.1, PGAP2, MORC3, BTBD1, RSPO1, XIAPP3, H3-3B, EPRS1, FABP3, ENSG00000179082, ENSG00000255182, SH2B1, GCK, F10-AS1, ZBTB43, GCM2, HSD17B7P2, ENSG00000211674, CDH16, FBXL6, MCM8-AS1,
COA6-AS1, CLNS1A, HS3ST5, SLC16A14, RN7SL556P, CEP78, KIAA2013, MED16, IKZF5, ZNF423, AC023790.2, SLIRP, CISD2, ENSG00000162840, FAAP24, PIP5K1A, ZDHHC6, ZNF503-AS2, LINC00606, WWC1, EIF4E2, SNHG15, RPL18, DDX18P3, ETHE1,
RPL5, ARL4A, CIZ1, SEPTIN7P13, MIR3944, PLEKHG1, AC005696.1, MSI2, AC010761.2, DPY19L2P3, TMEM192, CILK1, MAPRE2, LIFR-AS1, KCNC4, SS18, KRIT1, H1-9P, CNTN2, STAT5A, ARID5B, YOD1, TGFBI, RAI14, CTCFL,
ENSG00000239523, CPPED1, SLC35F3, SP8, AC008438.2, PPAT, TMEM143, SNORD37, LINC00933, GLMN, MIR4512, CARD19, ENSG00000230641, MIR4673, ENSG00000274874, ENSG00000227438, SEC61A2, MYO1G, AL451085.1, ZNF2, DONSON, NDUFAF4, OSBPL6, ENSG00000223653, ENSG00000279509,
CEP89, RAB3C, TNNT1, GPHA2, FRMD1, LUZP1, ENSG00000231346, CLSTN2, ZBED5-AS1, GOLGB1, FOSB, MIIP, LRRC57, LINC01511, PHF5A, MDM4, RNA5SP190, CALU, THBS4-AS1, GIPC2, ZNF215, RN7SL346P, PIP5KL1, TXLNA, UNC5C,
KATNIP, ENSG00000279253, EED, AKIRIN1, C16orf89, COL9A2, RCOR1, ENSG00000279691, CHRNA6, MFF-DT, TXN, LOC105370947, ZSWIM3, PLEKHA5, SYT8, MNT, GAS2, ENSG00000268266, CCDC125, MED19, AFG2A, COXFA4L2, TMEM53, SKAP1, E2F3,
LRTM2, OTUD6B-AS1, RALGPS2, ENSG00000261702, CORO6, ENSG00000264488, FAHD2A, AC138230.1, SVOP, BTNL9, TNFRSF14, CTDSP1, CLPSL2, FAM86EP, UNC50, RBM33-DT, AC098934.4, GPT, SEPTIN7P9, AC002472.1, PITPNM2, ARPIN-AP3S2, ZNF497, NPAS3, TIMP1,
RSPRY1, SGK2, NOL4, ZNF638, GTF3C1, PRPF3, PDXK, TBC1D2, ITSN2, ENSG00000275945, UBR7, AL158147.1, RBP5, KLC1, CEPT1, NAA35, RBMX, DIDO1, C10orf105, SLC34A2, RGS10, KIAA0930, PPP2R1B, TCFL5, GEMIN4,
UPP1, ENSG00000256717, B3GAT2, MYO19, AL606537.1, PRLHR, CEMIP2, GP6, GLCE, MORN4, ENSG00000260584, MEIS2, SPACA9, SERBP1, SLAIN1, ENSG00000141979, HIP1R, TNS3, CASC16, BRME1, ABCA1, HCG25, NDUFAF1, LINC01637, SIRT2,
PHF14, CSAD, ENSG00000271857, CA13, WASHC3, PLEKHM2, AL133396.2, AC093702.1, SLC25A42, ENSG00000263963, UBE2V1, LOC105373974, S100PBP, D2HGDH, AKAP10, ADCY4, RNF11, CHRNG, SRSF8, RGR, MYL6B, LINC00602, AGA, ENSG00000266673, MEGF10,
ENSG00000271581, ANKRD28, GRN, AC130343.2, GTF3C2-AS2, UBE2E3, HOXB5, NUDT16, LMAN2L, ENSG00000279609, FKBP2, MAPK3, SNX14, C7orf25, TRNT1, AC084018.1, ZDHHC7, ENSG00000185960, ZNF200, MAP4, MYCN, C2, CHRNA4, SLC35G2, C11orf96,
AREG, APCDD1, HNRNPF, DTD2, GGA1, ZNF860, MICB, LINC03015, ZNRD2, IL17D, BCORL1, LOC124901405, CNEP1R1, RNF167, C16orf82, MIPOL1, WIPF1, RPLP1, POLR2L, MIR3665, SCFD1, FBXO46, CGRRF1, NETO1, UBP1,
ENSG00000257622, SLC25A32, MOXD1, SLC43A2, TRMT2A, MIR5695, PHF21A, ENSG00000218617, ZBTB44-DT, BTBD2, TNFRSF6B, NPC1L1, NOX5, FOS, LY6E, SAP30-DT, ELAC2, FBXL19, CALR, ASH2L, AC090617.3, ASAH1, ENSG00000276758, PPIG, ENSG00000206120,
CASP8AP2, CAMTA2, SNORD35A, SDCBP, ADNP-AS1, FDFT1, EPM2A-DT, TP53BP2, ENSG00000215448, TPX2, ABR, PFDN5, KYAT3, ENSG00000267426, ENSG00000232675, TMEM229B, MAP7D1, MIXL1, RAB22A, RNASEH1, ZNF84, MAZ, AC010735.2, CTPS1, CLPP,
IRF8, AC005597.1, ARL6IP1, LSP1, RUNDC3A, ZNF582-DT, TAGLN, EEIG1, ENSG00000260341, ENSG00000260669, MAGED1, ENSG00000255513, ZSCAN9, FNBP1, ATP6V1A, SHLD3, RDH11, TYSND1, MIR1-1HG, BARHL1, RNF139-DT, TYK2, HUNK, FMC1, PKD2L2,
B3GALT6, ADORA2A, POLM, TXN2, STAU2, SUGP2, DNAJB14, MTX2, CD244, ALYREF, ENSG00000267676, ZNF639, SLC7A2, SNRNP200, ARID2, RPS6KA3, RPL6, WNT9B, ENSG00000225806, PABPC1L, SPEN, TBCB, ZC3H7A, HOXD11, CSE1L-DT,
ENSG00000219926, DHRS13, ISYNA1, ENSG00000242337, MKNK2, LINC02307, SLC1A5, AC010632.1, POLE4P1, APPBP2, GATA4, CD27-AS1, MIR3181, CEP170B, POLG-DT, MIR202HG, EEF1B2, DSP-AS1, PTGES3, MED12, TLCD5, GEMIN8, SLC8A1, LBX1-AS1, GORASP1,
ATP13A1, ENSG00000282836, DNAL1, ITPR1-DT, MT-TK, MSH2, ENSG00000271849, KITLG, LYSMD3, PKLR, SH3BP4, MIR499A, HECTD4, SPTBN1, UGDH-AS1, ACOT13, SARAF, KDM8, ARF3, AL445645.1, HSPB9, IGLVI-70, ENSG00000275948, CSNK1E, SEMA3B,
CFAP68, ABCG2, PAPSS2, PRKAR1A, CERS1, SEC24D, ENSG00000282502, RPL23AP7, ENSG00000226900, HCRTR1, SLC9A5, HRCT1, ENSG00000231210, THAP5, MIR17HG, BDKRB2, ENSG00000253320, ENSG00000254590, AL359710.1, SUGT1, CLPTM1, GREM1-AS1, PDK2, MIR9-3HG, C2orf68,
BCL6B, KBTBD11-OT1, FGG, KRT19, C9orf40, TMEM259, ILDR1, MYOM3, C1orf52, CFAP119, FGFR1, ENSG00000274430, GLI3, SLC10A7, PON1, WDR93, FTO, MIR5700, RELL2, ZNF569, ENSG00000232057, ENSG00000262660, POC5, MAGI3, DYRK4,
MIR1286, CRABP2, METTL25B, C20orf144, CRNKL1, NUBP1, SYNGR1, GNG8, CFDP1, NAA10, TTC6, ARHGAP15, ENSG00000244239, BSCL2, TMEM121, LIG1, USP6NL, MRPL2, NBEA, CYTH1, CROCCP3, ZNF697, GUCA2A, BNIP3P1, SLC6A12,
NIT1, TESK2, CNOT11, Z96074.1, LINC01962, SLC4A7, ENSG00000235214, GEM, TUBA3FP, UXS1, SERPINA10, CLIP4, ZNF543, ENSG00000254692, ANXA7, UBXN6, SNORD41, FLOT2, DNAH17, NCK1, ENSG00000272192, ZFYVE28, ENSG00000218226, CTAGE16P, DOC2B,
ENSG00000260688, SELENOW, TNNC2, ENSG00000254733, C19orf81, KIAA0232, CDC25A, PTOV1-AS1, SNTG2, RPL13AP11, Z92544.2, ISOC2, LAMC3, KCNMB4, RPL12, BTBD19, ARHGAP44, EIF3D, GPI, RIPK1, ZDHHC11, PLEKHB1, PHAF1, SFN, CLPTM1L,
RWDD4, CYB561D1, UBOX5-AS1, MIR124-3, TSGA10, MARCHF10, LCN15, PTCD1, LRRC3-DT, ARFGAP2, PELI1, CDC16, EEF2, TRIOBP, PPIAP56, AC053503.5, ENSG00000279901, KCNK4, EPSTI1, MYO5C, TRIM44, MC5R, AL031587.2, SDHAP2, ENSG00000279610,
MIER3, ENSG00000229023, MPND, DERL1, ZFYVE9, GLUD1P2, HNRNPH1, AL139393.2, HAUS1, MICOS13, BNIP3, ERAL1, SLC8B1, AL158152.2, SH3RF2, PCNX4, SETD2, COPE, ZC3H18, UBE2D3, TBC1D8, KRT8, KIF7, IL27RA, MYO9A,
ZEB1, CPT1C, AC116025.2, SLC16A3, BIN1, CCDC71, ZSCAN18, E2F4, TMTC3, YRDC, ENSG00000235051, ENSG00000266969, ENSG00000273066, ENSG00000236153, TPI1, ACTMAP, FHIP1A, FCMR, CPAMD8, ENSG00000203441, LAP3, VPS35, TSTD1, C2orf69, UAP1L1,
AC002470.1, MLC1, ENSG00000246877, GALNT4, PRR3, AC104521.1, UBE2F, TMEM86B, ASIC3, GTF2H2C, PHLDA3, PDZD9, PCBD1, PAXBP1-AS1, LCA5L, KLC3, AC017116.1, CRYGC, NF2, A2M, NAA25, HTD2, SERINC4, FBXO16, ACAT2,
EMSY, ACYP2, LINC02321, MIR4727, RNF208, ENSG00000205360, NAGK, AGFG1, RPL24P2, MPO, PNMT, TCTA, ENTPD3-AS1, AC004771.2, ZNF594-DT, QPRT, NUCB1, CRTC3, LCN9, RBCK1, RIPOR2, WRAP73, H2AC20, CDRT15P3, GALR2,
CEACAM7, G6PC3, ARL4C, KATNA1, OGT, SMARCC2, GTF3C3, SACK1H, CCT5, ENSG00000229266, KIF26B, ERICH1, TGFBR3, CHAMP1, ENSG00000259239, PPP1R12C, RASGRF2, LAYN, C17orf75, CARMIL1, FAM227B, ABCB10, CUL9, RN7SKP80, TP73,
FJX1, ENSG00000266933, CHST13, TENT5B, ZNF540, AC005901.1, KCTD5, RUMY2, POLR1B, SKA3, MAN2B1, ENSG00000261804, ZHX1, HECW2, PRKACA, FAM117B, P2RX5, TMEM272, KTN1, EMC9, ENSG00000256377, ST6GALNAC2, ENSG00000268107, AP001267.2, LRRC27,
COIL, RN7SL660P, DAPK3, ENSG00000251298, TOMM40, CROCC, WBP2, C8orf82, ENSG00000268364, ZNF563, NDOR1, ENSG00000251374, RBM3, ADH6, HVCN1, ATAT1, HELZ2, SHQ1, DUX4L17, ENSG00000178636, TROAP, FLACC1, AL022313.2, GNAO1-DT, PANK1,
AIF1L, C22orf23, FADD, AHCTF1, TMEM183AP2, LAMB1, PKMYT1, SCOC, HNRNPU, PTPN23-DT, TTLL3, CCM2L, TRAF7, ZNF528, STIM2, TTPAL, ENSG00000229658, PPP1R16B, ACTR3, MYCBP2, HMGA2, DLX1, MOGAT3, C20orf204, AC004839.2,
PPP1R3C, ENSG00000259054, DNLZ, OXA1L, WEE1, ENSG00000224816, ENSG00000247381, SHROOM3, CFAP43, THBS3-AS1, CASP2, ENSG00000280417, LMCD1, MIR33A, ENSG00000261056, FAT3, CFAP53, AC027601.3, FSIP2, CISH, SCX, AC106886.3, COL8A1, MAP7-AS1, PLK4,
PRODH2, SHKBP1, NVL, RITA1, KDSR-DT, PCBP3, TNFSF13B, FYCO1, ENSG00000267852, PPIA, MSH5, ENSG00000282907, FABP5, TAFA5, ZCCHC24, TMEM131L, TMEM52, AC145285.6, EPHB3, ROBO2, CSNK2A1, DYNLT1, GFOD2, BIRC5, DLGAP1,
SEPSECS, PIGG, AL160411.1, LOH12CR2, PJA2, MPP3, RNPEP, ZNF550, FGFBP2, GABARAP, PLSCR1, ENSG00000262587, ZNF609, SIAE, ARL5B, SNHG33, NEK1, KCNJ6, PRAME, KRTAP10-12, TOMM7, TMEM185B, LAPTM4A, CNOT10, LMO2,
OCEL1, STAC2, ENSG00000279407, ENSG00000280040, DIP2A, PRSS56, MFSD8, NIPAL3, PIGK, MIR483, ILRUN-AS1, MTF1, TUFT1, PREPL, MATN2, ENSG00000262099, BCRP8, ENSG00000277830, C19orf38, LHFPL2, KHDC1, ZNF611, ENSG00000236643, ITPR3, CNOT8,
DNPH1, CITED4, MRPL28, RO60, MBNL3, PRPF39-DT, SFTA2, SH3BP1, SLC29A3, TACC1, EIF3M, RNU6-92P, ADAMTSL4-AS2, LYRM2, CENPS-CORT, ARC, STAG3, TCAIM, TRPM1, SYNCRIP, ENSG00000281548, RORC, TRABD2B, BX284668.6, ENSG00000255533,
ENSG00000267318, PUS1, SDHC, NAF1, SCD, SPHK1, CYP1B1, TAF10, PI4KB, NDST1, ITGAV, AMDHD2, SMIM22, NHLRC2, PISD, PXN, CRHR2, SYNRG, LINC02537, DPY19L4, POGK, ASF1B, LARGE1-AS1, ZNF354B, MIR3939,
ZBTB26, CNOT6, ISL2, IKBIP, FGF3, ENSG00000270799, SRPK1, GATD1, LINC01569, LIN54, EEF1A1, SYNJ1, ENSG00000273961, ACTR5, CCDC116, PELI2, EIF4B, ARSI, SBDSP1, ZNF217, TRMT1, VTI1A, PET100, FPGS, PSTK,
ARL16, LINC01285, HOXA-AS3, PET117, CCDC88B, LOC100420430, HDHD5-AS1, COL16A1, AK4, CABP1, KNOP1, NGRN, ENSG00000253799, CTDNEP1, NOL3, PRKCZ, BROX, PCGF1, ZC3H13, LINC01140, LINC02139, IL18R1, TIPRL, PAX6, GSTZ1,
KBTBD11, LYPD3, PFN1, RETREG3, MAP2K3, PRKAA1, CCNYL2, GXYLT1, ENSG00000203761, MT-TS1, SLC30A10, SSBP1, CFLAR, TSC22D2, KCNJ3, PRPF8, CYP39A1, AC105393.2, FAM53B, OCLN, STRA6, AC009093.2, POLG, ACSL3, GPKOW,
MRPL51, IFITM2, SLC25A25, C5orf15, ENSG00000276089, UCKL1, GLTP, MDFI, COX20, PIP4P1, ENSG00000255669, AC245014.3, ZNF146, GLB1L, RBPJL, APPL2, KANSL1-AS1, BAD, KIF22, ATP5MK, USP46, PREB, PRSS42P, TRABD-AS1, IL10RA,
WNT11, KNSTRN, RPL8P5, PABIR3, BBS12, ACADVL, MPHOSPH10, NRL, CRYZL2P, AURKA, APAF1, ENSG00000267059, TRIM15, USP2-AS1, PCSK2, DZIP1, ABCE1, ENSG00000259424, RSBN1, ADAMTS17, PWWP3A, CDKN1B, DEDD2, ZNF277, VPS45,
DDX56, TRIM25, CCDC180, PRKRA, ALG3, DUSP10, VTN, PRR5L, PAQR3, SUFU, TTC12-DT, EPPK1, ZNF415, ENSG00000235994, PTCHD3, HIRIP3, IGSF9, GTSE1, RPL37A-DT, BZW1, FOXJ1, ENSG00000269095, KRABD3, ENSG00000264813, AC005606.2,
DAPK1, SYDE1, GALNT11, ENSG00000279753, AL157400.5, B3GALNT2, TRPV3, TTYH2, SLC17A9, RPS6KB1, MELTF-AS1, ZNF792, ADAMTS1, CFAP61, LOC101928188, LINC00237, CANX, ACADS, TMEM161B-DT, ENSG00000259053, RPUSD1, PCP2, HMX2, FGF2, ENSG00000280161,
BUD31, ENSG00000172186, SLC39A7, PPARG, PPP4R3B, MLLT6, MOCS2-DT, B3GLCT, EEIG2, RTN4RL1, PARD3B, CHPF2, STOM, SLC39A13, PLOD3, AC005609.5, TTC9C, HAX1, AL138762.1, CCDC137, SMG1, MIR8078, RRN3P4, ENSG00000215483, ATP6V1G2-DDX39B,
PODN, RUNX2, THAP7-AS1, SECTM1, SLC25A5-AS1, MAN1C1, EIF2S3, RMDN2, AFMID, SPEN-AS1, FKBP7, SH2B3, BICDL1, ENSG00000275630, NUDT8, ENSG00000225675, MAP2K2, IQGAP1, PRKDC, FBXL14, TMEM94, EXOSC3, AC008406.3, RAB32, MAT2B,
GLYR1, LY6L, CORO1B, HNRNPDL, AL592464.2, ANKRD24, RHOT2, WDR33, XXYLT1, ETFRF1, SLC66A1, TNS2, TERT, ENSG00000269921, AC000067.1, CUX1, ID2, GRID1, ARB2A, MT-TI, HOXD9, SCN5A, TRMU, MFSD2B, SEPTIN7,
RAD51AP1, ANPEP, ENSG00000273345, PPM1E, PYGB, PLOD2, POLH, SLC6A4, PDXDC2P, KIF9, RAB11FIP4, EMP3, DDX1, BCL11B, VPS39, MIR6796, RIPOR3, ZNF778, ENSG00000176659, CCDC86, TMPRSS6, DUSP6, MRPL3, PMEPA1, LINC02236,
ZNF207, LINC01431, ZMPSTE24, ABCB4, VWA8-AS1, LOC388282, TKT, AC005480.1, GSS, UQCRH, DNAAF11, POU2AF3, ENSG00000248278, GTF2E1, BCDIN3D-AS1, RPS4XP16, SPRYD7, ENSG00000271099, ATF7IP2, SPAG9, SNORD58B, HDLBP, LRP4-AS1, ENSG00000255198, AP003071.3,
MRPL21, RPL18A, LINC02259, ZNF816-ZNF321P, FAM222B, DOK6, TSEN15, KLHL17, SVIL, ENSG00000279143, ELAVL1, CHST14, AC022007.1, RPL36AL, AP001363.2, RNF14, H2BC11, CBX5, MYO1B, UBE2J2, MARCKSL1, NUMA1-AS1, ENSG00000257319, BBS7-DT, MIR1302-8,
EXD3, ENSG00000248996, DDX11-AS1, LGALS8, AK1, AC073314.1, LOC101927609, CLUHP3, TSPAN12, DPEP2, ENSG00000213946, EHBP1, DPH6, ENSG00000213197, IZUMO2, INSIG1, AKAP19, LINC02609, COPS3, RCBTB2, VPS4B, TTC13, KCNH6, LINC01270, AL162311.3,
DUX4L18, ZNF426-DT, TDP1, CIMIP5, SNX16, SEPTIN4, THOC5, ENSG00000229692, LCK, AC009061.1, SPRY1, CTAGE1, SCNN1B, CTDP1, RNA5SP174, PHF3, NAT14, ENSG00000237021, LHX3, DDX39B, ZNF81, ID1, NUDC, TAB1, SNRNP25,
H4C1, PLEKHM3, LINC00652, MAF, SNTG1, ACAA1, NRARP, EIF2S1, C2CD2L, COL26A1, CBR1, USB1, C11orf16, MSRB3, EHD3, RINT1, VIPR1, ENSG00000227398, CSF1, AC121761.2, IFT74-AS1, RIPK2, CHST15, RAB23, ENSG00000196295,
TAF6, REV1, NKD1, TFF3, GPX3, FAM13B, HPSE2, RIMOC1, MIR2276, TNFRSF10A, TMEM219, LEPROT, PARVA, ZYG11B, COA7, MGST3, ZNF580, ENSG00000259867, ENSG00000159712, COPB2-DT, ENSG00000262583, RNF225, GFPT2, SLC5A2, ZNF767P,
ENSG00000260742, AC026202.2, GPATCH3, RBM27-POU4F3, LRAT, STK11, AANAT, OSCAR, ADIPOR1, CAMLG, AC084864.1, ABCA15P, SSPOP, ENSG00000232104, NPAS2, DMTF1, ENSG00000234680, MMP25, IST1, CLIP3, AL583852.1, FLCN, JRK, TRIM3, PLLP,
ENSG00000238268, TOP3A, GLCCI1, ATXN7L2, PDCD10, TTC14-DT, AC000068.3, PRMT3, AMMECR1L, EDRF1-DT, FBRS, PFDN2, ADAM10, AC104472.1, NALF2, MLX, SNHG29, ENSG00000283352, C1orf220, RXRA, ZDHHC4, THADA, P4HB, EP400, NT5C3B,
SCARA3, KMT2E, FBXO44, AGO1, FABP5P3, SNCAIP, SKA1, RTCA, LOC107985020, VIRMA-DT, ADAMTS9, THBS1, ZNF75D, FLVCR1, JKAMP, ENSG00000260493, NLRP12, RNF152, AKR1A1, AC005779.2, ENSG00000270177, ENSG00000240338, PRKAB1-AS1, FAM111A, LRRC72,
HSPA5-DT, ENSG00000250039, SCRN3, AL645608.1, PPCDC, USP29, TAB2, NDUFB3, LDB1, PTENP1-AS, ITIH4-AS1, ENSG00000279119, PLSCR2, LINC02777, AC109460.1, PPP3CB, KMT5C, FN1, CD63-AS1, CLPS, RNU7-129P, HLCS-AS1, ENSG00000176912, MRTO4, SDF2L1,
SACK1D, EPS15L1, MAP2K4, MTCH2, ENSG00000227376, ZNF282, TIGD1, AL035404.2, OPRL1, ZNF496, ENSG00000248101, PIGT, RRAGC-DT, SYT17, ENSG00000262445, TRIB2, ENTPD6, METRNL, ENSG00000229970, TRAK1, ENSG00000241362, CBLN3, TBPL1, RBM43, CIBAR2,
SF3B5, KRABD5, SUSD1, AC009495.3, ABHD10, RAB14, CHRAC1, FRG1-DT, CAMK2D, SLAMF8, MOCS2, SUSD6, ENSG00000260806, JAKMIP1-DT, AC069148.1, RPS6KA5, THAP12, AL450992.1, HYI, CCDC38, ENSG00000272057, B9D1, GJD2-DT, AC133539.1, PAFAH1B2,
CALML4, AC013394.1, LSM14B, GLB1, TMEM97, ICE1, ICAM5, WDR24, ZC2HC1C, HIF1A, NOD2, ENSG00000261832, PCDH15, U2SURP, SELENOP, LINC00570, ASAH2B, SLC39A10, SP6, ZNF785, RPRML, SLC13A2, TIAM1, ERMP1, MSANTD3,
LRRC9, MCAT, REC8, MIR193B, MYO7A, PHAX, FBXW2, CDKN2A, ARL8B, SNX3, YIPF3, NUFIP1, MAFF, RIOX2, ENSG00000275929, DHX33, KLRG2, RASL10B, KLHL21, STIL, C5AR1, CPB2-AS1, HINT1, RGPD3, MIR4648,
CDK5R1, ATP6V0D1-DT, PSD3, CDHR2, EMX1, LYPLAL1, CZIB, TTPA, LRCH3, CLCN7, AL357033.3, ENKUR, BPTF, THUMPD1, AP000692.2, CDPF1, RPL21P122, FAR2, GNAZ, BLOC1S1, ENSG00000258595, MARCHF8, PRMT2, SULT6B1, RN7SL443P,
ERICH6, ENSG00000245750, COL8A2, ENO2, SNORD26, ENSG00000265897, DLGAP3, TNFSF9, MRPS28, SH2B2, EEF1A2, ENSG00000146521, TTC28, USP36, BRD1, SHOC2, MBTPS2, IAH1, ENSG00000279572, LDAH, CHP1, STXBP6, CBFA2T3, VPS72, ATP8B2,
SUGT1P1, LRP11, TGFB1, MISP3, RPL21, NPAT, ISCU, ZNF892, SF3B3, PLEKHO1, ADRA2B, ZNF202, AP001628.1, HYAL1, SSR3, UBE2O, SLC48A1, ENSG00000260233, ENSG00000224897, C1QL4, ZNF433, SEMA5B, LPCAT1, NPBWR2, HILPDA-AS1

Factor: TAF15 (TATA-box binding protein associated factor 15)
